GOSSYPETIN
Homo sapiens, Harmonizome dataset DGIdb Drug Targets 2026

A hexahydroxyflavone having the hydroxy groups placed at the 3-, 3'-, 4'-, 5- 7- and 8-positions. (Chemical Entities of Biological Interest Ontology, CHEBI_16400)

Link: https://dgidb.org/results?searchType=drug&searchTerms=GOSSYPETIN
Set type: drug
Association: protein-drug associations by data aggregation and curation
Measurement: association by data aggregation

Genes (10):
NFKB2, RELA, NFKB1, APEX1, HPGD, POLK, KDM4E, ALDH1A1, MAPT, VDR
